Organism: Escherichia coli K-12
Source: Gene Ontology annotations
Aspect: molecular function
Evidence codes: IBA biological aspect of ancestor; IDA direct assay

Genes annotated directly (1):
- yedK (genome maintenance protein): enables, IDA PMID:30554877; IDA PMID:31235915; IDA PMID:31504793; IBA

GO term: protein-DNA covalent cross-linking activity
Catalysis of the cross-link between a protein and a DNA abasic site, forming a thiazolidine linkage between a DNA ring-opened abasic site and the alpha-amino and sulfhydryl substituents of cysteine residue of the protein.
Identifier: GO:0160129
Parent terms: is a lyase activity
